DYRK2 (Homo sapiens): relations recorded in curated interaction databases

DYRK2 interacts with ACACA (IntAct) [PMID 32707033]; ACACB (IntAct) [PMID 32707033]; ACOT9 (IntAct/BioGRID) [PMID 32707033]; AKAP12 (IntAct/BioGRID) [PMID 27173435]; ANAPC4 (IntAct) [PMID 32707033]; ANKRD17 (IntAct/BioGRID) [PMID 32707033]; ANKRD28 (IntAct) [PMID 32707033]; ANKRD52 (IntAct) [PMID 32707033]; APOD (IntAct/BioGRID) [PMID 32707033]; APP (BioGRID) [PMID 21244100, 21832049]; ARHGEF2 (IntAct) [PMID 32707033]; ASH2L (IntAct/BioGRID) [PMID 32707033]; ATM (BioGRID) [PMID 19965871]; ATP5F1A (IntAct) [PMID 32707033]; BCLAF1 (IntAct/BioGRID) [PMID 32707033]; BIRC6 (IntAct/BioGRID) [PMID 32707033]; BLTP3A (IntAct) [PMID 32707033]; CAPZA2 (IntAct/BioGRID) [PMID 32707033]; CCAR2 (IntAct/BioGRID) [PMID 32707033]; CCDC138 (IntAct/BioGRID) [PMID 32707033]; CCDC88A (IntAct/BioGRID) [PMID 32707033]; CCNT1 (IntAct/BioGRID) [PMID 32707033]; CCP110 (BioGRID) [PMID 28242748]; CCSER2 (IntAct/BioGRID) [PMID 32707033]; CEP131 (IntAct) [PMID 32707033].
DYRK2 interacts with CEP78 (BioGRID) [PMID 28242748, 29724823]; CFAP20 (IntAct/BioGRID) [PMID 32707033]; CKAP4 (IntAct) [PMID 32707033]; CLASRP (IntAct/BioGRID) [PMID 32707033]; CLK2 (IntAct/BioGRID) [PMID 32707033]; CLTC (IntAct) [PMID 32707033]; COX6B1 (IntAct/BioGRID) [PMID 32707033]; CPSF1 (IntAct/BioGRID) [PMID 32707033]; CRKL (IntAct) [PMID 32707033]; CSTPP1 (IntAct) [PMID 32707033]; CXXC1 (IntAct/BioGRID) [PMID 32707033]; DAP3 (BioGRID) [PMID 19287380]; DCAF1 (IntAct/BioGRID) [PMID 19287380, 28242748, 29507117, 30590706, 32707033]; DCAF5 (IntAct/BioGRID) [PMID 19287380, 32707033]; DCAF7 (BioGRID) [PMID 14593110]; DDA1 (IntAct/BioGRID) [PMID 32707033]; DDB1 (IntAct/BioGRID) [PMID 19287380, 28242748, 32707033]; DDX1 (IntAct/BioGRID) [PMID 32707033]; DDX20 (IntAct) [PMID 32707033]; DDX39A (IntAct/BioGRID) [PMID 32707033]; DDX3X (IntAct) [PMID 32707033]; DDX3Y (IntAct) [PMID 32707033]; DDX5 (IntAct/BioGRID) [PMID 32707033]; DHX30 (IntAct/BioGRID) [PMID 32707033]; DIABLO (IntAct/BioGRID) [PMID 32707033].
DYRK2 interacts with DLST (BioGRID) [PMID 19287380]; DR1 (IntAct) [PMID 32707033]; DST (IntAct) [PMID 32707033]; DVL2 (IntAct) [PMID 32707033]; DVL3 (IntAct) [PMID 32707033]; DYRK4 (IntAct/BioGRID) [PMID 23602568]; EEF1A1 (IntAct) [PMID 32707033]; EEF1A1P5 (IntAct) [PMID 32707033]; EEF1A2 (IntAct) [PMID 32707033]; EIF2B5 (BioGRID) [PMID 11311121]; EIF3D (IntAct) [PMID 32707033]; EIF3G (BioGRID) [PMID 36736316]; EIF4A1 (IntAct) [PMID 32707033]; EIF4A2 (IntAct) [PMID 32707033]; EIF5A (IntAct) [PMID 32707033]; EIF5AL1 (IntAct) [PMID 32707033]; ENO1 (IntAct) [PMID 32707033]; ENTR1 (IntAct) [PMID 32707033]; EPHA2 (IntAct/BioGRID) [PMID 32707033]; EPS8L1 (BioGRID) [PMID 33961781]; ERBIN (IntAct) [PMID 32707033]; ERH (IntAct) [PMID 32707033]; FAM171A1 (IntAct) [PMID 32707033]; FIP1L1 (IntAct/BioGRID) [PMID 32707033]; FSBP (BioGRID) [PMID 16189514].
DYRK2 interacts with FTL (BioGRID) [PMID 33961781]; FUBP3 (IntAct/BioGRID) [PMID 32707033]; G3BP2 (IntAct/BioGRID) [PMID 32707033]; GAPDH (IntAct) [PMID 32707033]; GAPVD1 (IntAct) [PMID 32707033]; GIGYF2 (IntAct/BioGRID) [PMID 32707033]; GSK3B (BioGRID) [PMID 31815665]; GTSE1 (IntAct/BioGRID) [PMID 32707033]; H2BC21 (HPRD) [PMID 9748265]; H3-4 (HPRD) [PMID 9748265]; HMGB1 (IntAct/BioGRID) [PMID 32707033]; HNRNPC (IntAct) [PMID 32707033]; HNRNPCL1 (IntAct) [PMID 32707033]; HNRNPCL2 (IntAct) [PMID 32707033]; HNRNPCL3 (IntAct) [PMID 32707033]; HNRNPCL4 (IntAct) [PMID 32707033]; HNRNPM (IntAct) [PMID 32707033]; HNRNPU (BioGRID) [PMID 19287380]; HOXA3 (BioGRID) [PMID 19287380]; HSP90AA1 (BioGRID) [PMID 19287380, 22939624]; HSP90AB1 (IntAct) [PMID 22939624]; HSPA1A (BioGRID) [PMID 19287380]; HSPA1B (BioGRID) [PMID 19287380]; HSPA5 (BioGRID) [PMID 19287380]; HSPA6 (BioGRID) [PMID 19287380].
DYRK2 interacts with HSPA7 (BioGRID) [PMID 19287380]; HSPA8 (BioGRID) [PMID 19287380]; HSPD1 (IntAct) [PMID 32707033]; HTATSF1 (IntAct/BioGRID) [PMID 32707033]; IGF2BP2 (IntAct) [PMID 32707033]; IKZF1 (IntAct/BioGRID) [PMID 25416956]; IPO7 (IntAct) [PMID 32707033]; KATNA1 (BioGRID) [PMID 19287380]; KHDRBS1 (IntAct) [PMID 32707033]; KIDINS220 (IntAct) [PMID 32707033]; KIF3A (IntAct/BioGRID) [PMID 32707033]; KIF3B (IntAct/BioGRID) [PMID 27173435]; KIF3C (IntAct/BioGRID) [PMID 27173435]; KIFAP3 (IntAct/BioGRID) [PMID 32707033]; KIFC1 (IntAct/BioGRID) [PMID 32707033]; KXD1 (IntAct/BioGRID) [PMID 25416956]; LARP1 (IntAct/BioGRID) [PMID 32707033]; LARP4 (IntAct/BioGRID) [PMID 32707033]; LARP7 (IntAct/BioGRID) [PMID 32707033]; LRRC49 (IntAct) [PMID 32707033]; LRRK2 (IntAct/BioGRID) [PMID 29513927]; LTV1 (IntAct/BioGRID) [PMID 32707033]; LZTS2 (IntAct/BioGRID) [PMID 25416956]; MAGOH (BioGRID) [PMID 36736316]; MAGOHB (BioGRID) [PMID 36736316].
DYRK2 interacts with MAP7 (IntAct) [PMID 32707033]; MAP7D1 (IntAct) [PMID 32707033]; MAPK4 (BioGRID) [PMID 33961781]; MAPT (BioGRID) [PMID 11311121]; MCCC1 (IntAct) [PMID 32707033]; MCCC2 (IntAct) [PMID 32707033]; MCM3 (IntAct) [PMID 32707033]; MDM2 (BioGRID) [PMID 19965871]; MEPCE (IntAct/BioGRID) [PMID 32707033]; MIF (IntAct/BioGRID) [PMID 32707033]; MOAP1 (BioGRID) [PMID 27721409]; MOV10 (IntAct/BioGRID) [PMID 32707033]; MRPL12 (IntAct) [PMID 32707033]; MRPL24 (IntAct/BioGRID) [PMID 32707033]; MRPL28 (IntAct/BioGRID) [PMID 32707033]; MRPL41 (IntAct) [PMID 32707033]; MRPL47 (IntAct) [PMID 32707033]; MRPS12 (IntAct) [PMID 32707033]; MRPS5 (IntAct/BioGRID) [PMID 32707033]; MRTFB (IntAct) [PMID 32707033]; MTHFD1 (IntAct) [PMID 32707033]; NCBP1 (IntAct/BioGRID) [PMID 32707033]; NCBP2 (IntAct/BioGRID) [PMID 32707033]; NDE1 (IntAct/BioGRID) [PMID 32707033]; NDEL1 (IntAct/BioGRID) [PMID 32707033].
DYRK2 interacts with NEMP1 (IntAct/BioGRID) [PMID 32707033]; NKAP (BioGRID) [PMID 36736316]; NOTCH2 (IntAct/BioGRID) [PMID 32707033]; NPM1 (BioGRID) [PMID 19287380]; NR1I2 (BioGRID) [PMID 24438055]; NUP107 (IntAct) [PMID 32707033]; NUP133 (IntAct) [PMID 32707033]; NUP160 (IntAct) [PMID 32707033]; NUP85 (IntAct) [PMID 32707033]; NUP98 (IntAct) [PMID 32707033]; OFD1 (IntAct) [PMID 32707033]; PASK (IntAct) [PMID 32707033]; PATJ (IntAct) [PMID 32707033]; PC (IntAct) [PMID 32707033]; PCCA (IntAct) [PMID 32707033]; PCCB (IntAct) [PMID 32707033]; PCM1 (IntAct/BioGRID) [PMID 32707033]; PCMT1 (IntAct/BioGRID) [PMID 19287380, 32707033]; PDCD2L (IntAct) [PMID 32707033]; PDHB (BioGRID) [PMID 19287380]; PDIA3 (IntAct) [PMID 32707033]; PDZD11 (IntAct) [PMID 32707033]; PHKA2 (IntAct) [PMID 32707033]; PHKB (IntAct) [PMID 32707033]; PIP4K2B (BioGRID) [PMID 36736316].
DYRK2 interacts with PLEKHA5 (IntAct) [PMID 32707033]; PNMA2 (IntAct/BioGRID) [PMID 32707033]; POLRMT (IntAct) [PMID 32707033]; POTEF (BioGRID) [PMID 33961781]; PPIA (IntAct) [PMID 32707033]; PPP6C (IntAct) [PMID 32707033]; PPP6R1 (IntAct) [PMID 32707033]; PPP6R2 (IntAct) [PMID 32707033]; PPP6R3 (IntAct) [PMID 32707033]; PRDX2 (IntAct) [PMID 32707033]; PRDX4 (IntAct) [PMID 32707033]; PRDX6 (IntAct) [PMID 32707033]; PRKAR1A (IntAct/BioGRID) [PMID 32707033]; PRKDC (IntAct/BioGRID) [PMID 32707033]; PRPF40A (IntAct) [PMID 32707033]; PRRC2A (IntAct) [PMID 32707033]; PURA (IntAct/BioGRID) [PMID 32707033]; RACK1 (IntAct/BioGRID) [PMID 32707033]; RAD54B (IntAct/BioGRID/HPRD) [PMID 16189514]; RAN (IntAct) [PMID 32707033]; RANBP2 (IntAct) [PMID 32707033]; RARA (BioGRID) [PMID 19287380]; RASAL2 (IntAct) [PMID 32707033]; RB1CC1 (IntAct/BioGRID) [PMID 23602568]; RBBP5 (IntAct/BioGRID) [PMID 32707033].
DYRK2 interacts with RBM14 (IntAct/BioGRID) [PMID 32707033]; RBM25 (IntAct) [PMID 32707033]; RBM47 (BioGRID) [PMID 33961781]; RBMS1 (IntAct) [PMID 32707033]; RBMXL2 (BioGRID) [PMID 19287380]; RET (BioGRID) [PMID 32707033]; RNF8 (BioGRID) [PMID 28194753]; RPA1 (BioGRID) [PMID 19287380]; RPL13 (IntAct/BioGRID) [PMID 32707033]; RPL17 (IntAct) [PMID 32707033]; RPL18 (BioGRID) [PMID 19287380]; RPL19 (IntAct) [PMID 32707033]; RPL23 (IntAct) [PMID 32707033]; RPL27A (IntAct/BioGRID) [PMID 32707033]; RPL28 (IntAct) [PMID 32707033]; RPL38 (IntAct) [PMID 32707033]; RPL4 (BioGRID) [PMID 19287380]; RPL7 (BioGRID) [PMID 19287380]; RPL7A (BioGRID) [PMID 19287380]; RPLP0 (BioGRID) [PMID 19287380]; RPS11 (IntAct) [PMID 32707033]; RPS16 (IntAct/BioGRID) [PMID 32707033]; RPS2 (IntAct/BioGRID) [PMID 19287380, 32707033]; RPS23 (IntAct) [PMID 32707033]; RPS4X (IntAct) [PMID 32707033].
DYRK2 interacts with RPS7 (IntAct) [PMID 32707033]; RPS9 (IntAct) [PMID 32707033]; RTN1 (IntAct/BioGRID) [PMID 28514442, 33961781]; SAV1 (IntAct/BioGRID) [PMID 27173435]; SCRIB (IntAct) [PMID 32707033]; SEC13 (IntAct) [PMID 32707033]; SEC16A (IntAct) [PMID 32707033]; SEH1L (IntAct) [PMID 32707033]; SERPINH1 (IntAct) [PMID 32707033]; SET (IntAct) [PMID 32707033]; SETD1B (IntAct/BioGRID) [PMID 32707033]; SETSIP (IntAct) [PMID 32707033]; SFN (IntAct) [PMID 36931259]; SHKBP1 (IntAct/BioGRID) [PMID 32707033]; SIAH2 (BioGRID) [PMID 22878263]; SLC25A3 (BioGRID) [PMID 19287380]; SLC25A6 (IntAct) [PMID 32707033]; SLC4A7 (IntAct) [PMID 32707033]; SNTB2 (IntAct/BioGRID) [PMID 32707033]; SP100 (IntAct/BioGRID) [PMID 25416956]; SRPK2 (IntAct/BioGRID) [PMID 32707033]; SRRM2 (IntAct/BioGRID) [PMID 32707033]; SRRT (IntAct/BioGRID) [PMID 32707033]; SRSF10 (IntAct/BioGRID) [PMID 32707033]; SSBP2 (BioGRID) [PMID 19287380].
DYRK2 interacts with STK4 (IntAct/BioGRID) [PMID 27173435]; SUMO1 (IntAct/BioGRID) [PMID 32707033]; TAF2 (IntAct/BioGRID) [PMID 32707033]; TAF4 (IntAct/BioGRID) [PMID 32707033]; TAF5 (IntAct/BioGRID) [PMID 32707033]; TAF6 (IntAct/BioGRID) [PMID 32707033]; TAOK1 (IntAct/BioGRID) [PMID 32707033]; TBK1 (BioGRID) [PMID 26407194]; TERT (BioGRID) [PMID 23362280]; TJP1 (IntAct) [PMID 32707033]; TP53 (IntAct/BioGRID) [PMID 32707033]; TPGS1 (IntAct) [PMID 32707033]; TPI1 (IntAct) [PMID 32707033]; TRA2A (IntAct/BioGRID) [PMID 32707033]; TRIOBP (BioGRID) [PMID 31815665]; TSR1 (IntAct/BioGRID) [PMID 32707033]; TTN (IntAct/BioGRID) [PMID 23602568]; TUBA1C (BioGRID) [PMID 19287380]; TUBA3C (BioGRID) [PMID 19287380]; TUBB (IntAct) [PMID 32707033]; TUBB4A (IntAct) [PMID 32707033]; TUBB4B (IntAct) [PMID 32707033]; TUFM (IntAct) [PMID 32707033]; TXN (IntAct) [PMID 32707033]; UBAP2 (IntAct/BioGRID) [PMID 32707033].
DYRK2 interacts with UBE2D1 (BioGRID) [PMID 23362280]; UBE2I (IntAct/BioGRID) [PMID 32707033]; UBR5 (IntAct/BioGRID) [PMID 19287380, 28242748, 32707033]; UPF1 (IntAct/BioGRID) [PMID 32707033]; UTRN (IntAct) [PMID 32707033]; VANGL1 (IntAct) [PMID 32707033]; VIM (IntAct) [PMID 32707033]; WASHC2A (IntAct) [PMID 32707033]; WASHC2C (IntAct) [PMID 32707033]; WDR5 (IntAct/BioGRID) [PMID 32707033]; WDR62 (IntAct/BioGRID) [PMID 25416956]; WDR82 (IntAct/BioGRID) [PMID 32707033]; WTAP (IntAct/BioGRID) [PMID 32707033]; WWOX (IntAct) [PMID 32707033]; XPNPEP3 (IntAct/BioGRID) [PMID 19287380, 32707033]; XRN1 (IntAct) [PMID 32707033]; XRRA1 (IntAct/BioGRID) [PMID 32707033]; YEATS2 (IntAct) [PMID 32707033]; YTHDF2 (IntAct/BioGRID) [PMID 32707033]; YWHAE (IntAct) [PMID 36931259]; ZBTB9 (IntAct/BioGRID) [PMID 25416956]; ZC3H18 (IntAct/BioGRID) [PMID 32707033]; ZCCHC8 (IntAct) [PMID 32707033]; ZRANB2 (IntAct/BioGRID) [PMID 32707033]; ZSWIM8 (IntAct/BioGRID) [PMID 32707033].
DYRK2 is in a complex with DCAF1 (CORUM) [PMID 19287380]; DDB1 (CORUM) [PMID 19287380]; UBR5 (CORUM) [PMID 19287380].